rno00410 beta Alanine metabolism
Rattus norvegicus, miEAA, miRWalk Pathways mature

microRNAs (1):
rno-miR-23a-3p
